Gene list: central nucleus, left
Species: Homo sapiens
Database: Harmonizome dataset Allen Brain Atlas Adult Human Brain Tissue Gene Expression Profiles
Set type: tissue
Association: gene-tissue associations by differential expression of gene across tissues
Measurement: gene expression by microarray

High expression (1042):
HS6ST2, C11orf96, FREM2, TMEM272, TRIM24, IGF2BP3, SP8, TMEM215, RCN1, HACD2, ARHGAP6, MAP2, CCDC86, C1QTNF7, LONRF2, EXT2, UNC5D, PGAP1, CCDC6, THNSL1, MGC2889, ELAPOR1, METTL26, GABRG1, FYN,
SEMA5A, RFT1, PTPDC1, LIG3, DNAJC24, EPB41L4B, CANX, KL, TRPC4, GMDS, IGSF22, CDCA7, N4BP2L1, TRIM14, TRHR, CDO1, FBXL21P, VAPA, SLC35F2, SCN5A, NBN, BRWD1, OLA1, ZCWPW2, BTG3,
SPPL3, SYTL5, P2RY1, DIAPH1, TDRD5, CDH4, MAGEL2, TTC23L, NNAT, NUDT17, PENK, HTR1D, PLPPR5, CMBL, ALDH5A1, TEK, UTS2B, MAD2L1, CRIM1, RWDD3, RAP1GAP, ANKFN1, GABRB1, NOG, WDR1,
CEP83, THAP12, MEIOB, ZNF667, FOCAD, PLSCR4, SMARCD3, PIK3C2A, TSPAN16, GABRA2, USP46, CAPN8, GALR1, ENOX2, STON2, GNG4, DSEL, NKAIN3, FRRS1L, LRRC1, RANGRF, E2F5, TMA7, USP46-DT, ZDBF2,
IL33, LYPD1, SST, FHOD1, SSBP2, ZNF511, MRPS6, ZMYM3, PLPPR4, ZNF275, KIF22, NUDT11, ARHGEF26, GLRA3, NPNT, RAP2B, FBXO21, PLXNA4, GLI2, CLMB, LOC728024, EGLN1, ADK, SCML4, KIAA0825,
ZFP69, UFM1, MIR137HG, GRM7, IQGAP2, ARX, TRAIP, LINC00158, CYP4F11, NCBP1, ZMYND10, RPP30, THBS3, PFN3, ANKRD34B, CRLS1, TDRD9, LOC100128979, DUS4L, EPCIP, WIF1, THRA, LOC145837, CAMK1G, RAB40AL,
RANBP3L, USP10, SIVA1, TASP1, SH3RF1, SPG21, MLLT3, PACRGL, ADGRA3, SOX9, FBXO3, PUM3, CD36, TYW1, SOX2, STEEP1, UTP25, ZNF831, C5, ZBTB2, GRID1, ZNF26, PPP1R3C, DCDC1, EXOG,
PABIR2, TOMM34, ELAVL1, FAM204A, OPHN1, ETNPPL, MAN1B1-DT, LRP12, NSG2, SPATA4, GALNT16, SLC7A11, SLC15A2, TSPYL4, ABHD17C, NDN, CRIPAK, SLC32A1, SLC60A2, TIGD1, PALM2AKAP2, WDHD1, CCPG1, STOX1, RIPOR2,
ALDH7A1, POLR1B, CTPS1, ARID4A, DYNC2H1, PKIA, ACVR2A, LY6H, SH2D4A, ANKS1B, SHISA7, CHMP1B, CLCC1, PPAT, SYNPR, COG5, NR3C2, BBS12, ZNF717, ADAM17, LGI1, TOX2, FAM120A, ING5, GEMIN5,
SAAL1, DLX5, ZMYM2, GINS2, TNKS2, PDE7B, EIF3M, NEDD4, RAB36, GJB2, LRCH2, DNAAF5, CLIC5, AVPR1A, OSBPL11, WFS1, ATP8A1, SUCO, PABIR3, FERMT2, FAM20B, SLFN5, GRHL1, PLIN5, DGCR2,
SESN1, FUCA1, RNF19A, DLX6, HIGD2B, VRK1, MMP28, ZNF518B, CFD, ZNF613, APPL2, SNX13, PLAA, BCL11B, NOPCHAP1, DIAPH3, DYNC2LI1, NYAP2, PRDM16, RAB9B, ATP2B4, RAB40B, GLT8D1, WASL, KCTD13,
PCNX1, KLF5, LINC00239, M6PR, PCDHB5, BRCA1, MYLK4, LDB1, BCL9, BTBD9, CPE, RD3, PABPC1L, MTARC2, ANGPTL4, EEPD1, SETDB2, CRYBG1, ERBB2, PALLD, GPAM, ERLIN1, ANKRD26, RBBP5, FUBP3,
ASCC3, MACROD2, ARHGAP28, TMEM130, ZNF84, SGO2, TRIM71, DPY19L3, WDR44, DRC11, TMEM31, PPARG, FOXO1, PLPPR1, SLC3A1, SIDT2, MCOLN3, UBQLN2, TTC8, CDK20, EAF2, CNOT12, RAMP1, SGIP1, SPACA9,
PLCB2, CADM1, HSF2BP, PUM1, DOCK7, NEK10, TTC14, NAA38, TBC1D26, RALGPS2, ZNRF2P1, PRKD1, SLC16A2, GRIA1, ABCB6, ADAMTSL1, AFF4, N4BP2L2, TMEM35A, TBPL1, TMA16, PEX1, FAM107A, TIPE3, FAM151B,
NCDN, DTNA, ABCA1, STRIP2, LRIG1, DCLK3, MRE11, IFT70B, ZSWIM6, PARS2, PLIN1, ENHO, MISO1, NUDT7, FAM161A, ST8SIA3, THADA, FAM95B1, ABCA17P, PJA2, LOC728613, PRDM15, WIPF3, ZNF185, SBF2,
CFAP47, YY1P2, DHX57, RFX3, ZC3H14, PIM2, BACH2, CALCR, KIF26B, WDR35, TTPA, DCX, ZNF608, RRAGB, TMEM254, CXADRP3, AKAP14, AFAP1, MOCS3, RIIAD1, PCDHGA12, WDR77, E2F3, KLHL11, FIP1L1,
CNIH2, BCLAF1, MCCC2, GNG10, BIRC3, R3HDM4, PRKCA, DHRS3, SCML2, PPP1R8, DEPDC4, FOXK2, WDR43, ARGLU1, RRP1B, ZNF516, ZC3HAV1L, SLC2A10, DEUP1, TBC1D14, MINK1, GPR88, CCR7, MLEC, LRRC56,
RRP7A, ACTN2, B3GALT5-AS1, DOCK10, COCH, TBC1D32, RNF25, FKTN, ZMAT1, DNPH1, FIBIN, TCF20, CYLD, CCDC88C, UTP23, DLG3, MAN1A2, MRPS17, PRKACB, PLPPR2, RIMKLB, KCNAB1, NOVA2, ARMC2, CALCRL,
SLC1A2, PTPN13, PGRMC1, CPNE2, SCG2, ZNF285, TPPP2, RYR3, FNDC3B, TTC13, ZNF286A, NLGN4X, BLCAP, SLC5A3, ZFAND5, GEMIN8P4, NPY2R, RPL38, CEACAM22P, ZNF597, NIPAL1, NT5E, DYRK1B, SUSD4, BMPR1B,
SIPA1L1, HCG18, MLLT1, B3GALT1, AK8, MTM1, RGL1, RASGEF1A, RGS14, SYT10, DLL3, SHC1, CCDC181, WWP1, ARPC5, KDM1B, NEK6, DDX10P2, NSUN7, CHM, TSC22D1, NTSR2, PELI1, DUSP18, MYB,
SLC1A4, ABI3BP, SEMA3D, DCAF5, METTL1, ZNF594, TMEM181, KIF20B, SNRNP27, DENND10, ACOT12, MRPL3, NRP2, NUP93, LETR1, DMGDH, IFT70A, NPY5R, ATP13A4, CPT1C, NUCKS1, LINC00260, KBTBD6, LSM12, RPN2,
SLK, UCHL3, SEC61B, CCNC, TMEM243, CACUL1, CBX5, NAA30, ADCY5, CPO, PTPRJ, PTGDR, NLGN1, EPCAM, MOV10, H2AC20, SPRR2G, NPPB, EP400P1, C6orf118, RCN2, TMEM91, SLC35D1, LINC01547, RSPH4A,
FBXL2, MEIS2, LRP11, ARL13B, H2AB1, HS2ST1, KRABD4, XPNPEP3, ADNP, CFAP251, TRAP1, PCSK1N, TBC1D28, BRAF, CCDC169, PSMG4, MRPL17, PDK4, ZNF615, GSTM3, RFC5, GSPT2, PLTP, DSC2, CDK17,
TRIB1, RNF19B, DDAH2, AK4, SESN3, PAK1IP1, CTTNBP2NL, SOX5, ZNF280B, FAM25A, KCNJ1, DTD1, CAMK2D, AKIRIN1, PPIL4, MTRES1, TEX9, H3C4, FGFBP2, C3orf70, TRNT1, WDR5, PIERCE1, IRS2, HSD17B6,
UTP20, INTU, RSPH14, ANKRD19P, MATR3, DDX4, SNX2, ZCCHC12, SLC8A1, TCTN1, AMACR, ALPK1, TBC1D8B, NHLRC1, PNPLA8, ZNF710, RPEL1, ACOX1, TXLNB, EID3, PPP1R42, ADIPOR1, C2orf66, ELMOD1, FGD6,
NDUFAF7, WDR3, AHRR, CDC50A, NANP, SAMTOR, ARFRP1, PPP4R4, WBP11, F3, GABRB3, RAB8B, ODAD4, MAT1A, ECE2, PLPPR3, ARB2A, MAPRE3, SMPD3, ECPAS, SPICE1, GNG12, TRPV3, GABRG2, KCNIP2,
CFAP69, PTPRR, PTGFR, GJA1, FLJ40288, NAPRT, KDM5B, ACCS, SPIC, KCTD4, ZCCHC7, GSTM5, VILL, SDAD1, RHBDD2, PLXDC2, SLCO1C1, GPC3, TRAPPC5, SLC26A8, FHL1, SELENBP1, RASA1, ACP6, MSL1,
CNN3, TSPYL2, USP12, CHSY1, CLDN1, CFAP92, FNDC3A, CSPG5, PEA15, SOWAHA, C12orf75, C9orf43, TLCD4, GEM, INTS12, LOC100129034, FOXJ3, SAMD15, SPATA1, USP25, BCL2, KIAA0753, CDH2, MSH3, ANKRD20A3P,
IGFN1, SIRAL1, TDRG1, DDX28, SLC30A1, NPTN, CSNK1G3, DACH2, HMGXB3, TMEM158, SLC27A2, WBP1L, CEBPB, NOL4, MEST, LYRM2, TMEM43, HTR7P1, PHF13, TP53RK, ITM2C, SPATS1, RNF10, ADAMTS7, KIF27,
HES5, FBXL18, OTUD6B, INSL5, DAW1, FTO, VWDE, PTPRN2, MDH1B, PNO1, NRP1, POLR1F, PON3, BMPR1A, SIX3, ZNF510, ANKRD45, RASL10B, MSANTD1, NDC1, ATAD1, CACNG6, CEP43, TLE6, GALNT2,
COQ2, NADK2, MIB1, MYC, KICS2, PCDH8, HERC4, SEM1, WDR26, FER, INSYN2A, SLC22A17, AHI1, PRSS35, RAE1, LKAAEAR1, LPAR4, VCF1, PIP5K1A, LDAH, YWHAZ, GNAL, ATP6AP2, LOC400684, MINDY4,
FABP1, ZRANB3, TM2D2, NXF2, USP14, RAP2C, RPL32, UBR2, UBE2R2, ITPR2, ANKRD55, GPT2, GRB10, TP53BP2, AVL9, GTF2H5, GAD2, ELOVL2, EFNB3, PALMD, EIF4A1, LAMP5, FKBP5, FAM174B, RWDD2A,
HERC5, DHDH, GPR155, MAP10, C20orf96, CLVS1, FBH1, ITGB7, CALHM6, NOCT, SDHAF4, PYGO2, H3C7, DGKK, PRKG1, FAM171A1, YWHAQ, BTF3L4, IKZF4, PRR15, DPY19L2P4, FHIP2A, BAIAP3, SUGCT, ZKSCAN2,
JAKMIP1, RHPN1-AS1, CCDC74A, PPP1R3G, RAB2A, H2AC21, PRKCD, SLC27A5, CDK5R1, RYBP, GRAMD1C, APLF, TK1, MYCL, STXBP4, RDH10, C16orf46, APOE, MIPEP, S100Z, BOLA1, STIM2, MAN1A1, GPR174, JAK2,
TRIQK, ZNF473CR, MEAF6, PCDH11X, HNRNPH2, RNF32, SEL1L, NUCB2, RHOBTB3, MPV17L, GSTM1, CD24, WDR17, COL25A1, CAMLG, CLPTM1L, RARRES1, LOC81691, LRRC27, WRN, SLC49A4, UBR5, SH3RF2, ZNF883, SHANK2,
ITGB4, LIX1, GASK1B, PAPLN, ACTB, NIM1K, PRRG3, DTWD1, GNA12, CHODL, RTP5, PBX2, DNAL1, FSIP1, TCEAL1, PUS10, ANGPTL1, CCNA1, SREBF1, GPR137B, TEX15, RLIM, SEL1L2, ALPI, DAP3,
DNAJC5, ANKRD42, ATP10D, RHOT1, NEXMIF, ERICH2, FRMD3, ZXDA, KCNG3, DIRAS3, ZNF438, RPS28, AQP4, NOB1, H4C4, MTMR12, RFX4, TAMM41, HSPB9, CASC2, G3BP1, CFAP276, PTPRZ1, SDC4, NIFK,
GADD45GIP1, TRIM33, LPIN2, LINC-PINT, NTS, SUDS3, NIN, TENM1, CABLES1, MTCH2, HEY1, CPNE6, PSTK, YWHAH, ARMH1, TASOR, PHF14, BBX, ZNF649, MIPOL1, SLC25A18, PIWIL4, LAMB1, PKP2, NUF2,
CDC42EP3, TOGARAM1, CHD3, NPHP1, TSPYL5, PYGL, SEC23IP, GNPDA1, MAMLD1, GDF1, HNRNPC, RECK, WEE2-AS1, TPST1, HYCC1, ATL1, DNAAF4, CHERP, UQCC2, SPESP1, PES1, TMEM67, FTCD, ATRN, SREK1,
POMZP3, SKA3, NT5C2, ADGRG1, NUDT10, TMEM196, H2BC6, BBOF1, H4C16, TOR3A, ZNF571, C6orf62, ACACB, GOLGA8O, NDUFA3, SYNGAP1, CUL4B, CCNI2, GLUD2, ALK, KLRA1P, SLC9A7, NXF5, PEX12, SMC4,
FBXO36, OCRL, HADH, ADIRF, SMCO4, ARSK, LRRN2, HTR7, SLX4IP, GLOD4, STOM, USP11, CDC14A, NME4, FNDC9, UBL3, LSAMP, ZNF483, CSMD3, IFT74, ECD, LINC00471, SNX7, MT1H, TCEAL2,
TGFB2, KDM2A, KPNA3, TRERF1, ZNF229, RPLP1, DPY19L2P3, SMG8, CTSO, ANKRD50, PDGFC, FAM181A, ATE1, DYDC2, SERP1, TRPC1, ANKRD36BP1

Low expression (551):
PIP5KL1 NMRK1 SMPDL3A RBPJP6 ERICH1 SRGAP2C RUSC1-AS1 CXXC5 SYNDIG1 ZNF143 TRAPPC3 RNF214 ASTN2 STK39 FUNDC2 PRUNE2 ZSCAN29 OSTF1 CARD17P CD2 PARL GBGT1 LOC283683 PAIP2 EMCN
KCNK3 KGD4 SCLY NPPC AFAP1L1 KLHL24 ATP5F1B VEGFD CYCS VNN2 DDX39A SLC5A4 ACTA2 TOM1 STARD4 VDAC2 IGFBP6 GHDC CIAPIN1 GSTA1 GOT2 S1PR4 GMPS PSMD6 PSMB9
PROX1 LOC643997 NARS1 LINC00294 EML2 TRIM7 OLFML2A ZNF488 MYO9B TNFRSF8 DELE1 ZC3H12D RBPMS2 TM6SF1 HDC BNIP3L PRIM1 NOTCH4 SHD LOC402644 GOLGB1 RDH13 DHRS7 PLEKHH3 SLC39A13
TRNP1 ILK ASB13 TUBB4A KRTAP5-11 LYPLA1 MAPK12 UQCRC1 TNIP3 RWDD1 MGP FDPS ALDH1A3 SLC38A5 CCDC9B HYPK DNAJC4 PRDX5 LOC728327 SRP68 PSME3IP1 PLCH2 METTL21A IDI1 RP9
TAF12 FITM2 PIGO LURAP1L NDUFA12 MRPL11 INSIG1 CA4 SNX24 P2RX6 TGFBI SAP30L HLA-J SEPTIN12 SSH3 RAB32 MED11 SAMM50 GPR20 PPIE DRG1 TAGLN ECM1 MRPS28 CLEC3B
RAB38 PKM VPS72 APOL4 OR2T4 RAB4B SSUH2 GNG11 HR ITGAM ELAVL3 LCN8 IVNS1ABP ATP5F1A COA1 LDLRAD4 EIF3K KCTD11 DENND2D DCPS CCNB1IP1 DCBLD2 MGAT5 PMF1 LOC729317
ZFPL1 SEPTIN9 SDHC RTN4 HSPA12B PTH1R OR6N2 TUBGCP4 NFKB1 GEMIN7 OR14C36 MRGPRF TMEM204 FLT3 OGFOD3 ARHGAP9 GAPDH CD8B SLC11A1 DEPTOR MRPL18 RGS16 SLC35C1 PPIAL4G ROBO4
KCTD9P6 CCNI HARS1 TCL1A GJD4 CA1 ST13P4 SLC9D1 ALDH1A1 DEF8 SPDYE3 TACO1 ANK1 GTPBP2 ESAM IDI2 LRRC66 SLC20A1 NDUFA9 CLEC2L COX5A PHETA1 STN1 N4BP3 PPIAP31
SEC11A ECSCR PROCR PLPP7 PRSS56 PAF1 TOP3B MPP1 CYB5A CDR2L ZNF101 KRTAP12-2 KCTD9 SYT15 GSDME SUCLG1 CLIC1 YBEY WIPI1 PKP3 DEFB1 RAMP3 SYNGR4 PCCA IL7R
ACAT2 ITIH5 GALNT12 SPACA6 PCBP4 TMEM14C CRTAC1 ATF4 NQO2 GIMAP7 NGDN HTRA2 KIF25 TMTC4 LAMA2 PSMC3 SLC36A2 RBP1 ZG16B LMTK1 LAMTOR5 TYW3 TMEM14EP USP6 SLC30A4
TIMM9 KIFC1 LDLR RADIL PDCL3P4 TBX1 TMEM253 VASH1 HNRNPUL2 NFU1 CMC1 CFL2 TESK2 OCEL1 ADAMTS5 C17orf75 NXPH3 CEP63 ANKH ADGRA2 RAB4A CEND1 HAGHL TMEM105 CCT6A
SLAMF1 S100A4 HLA-DRB3 NUP155 YIPF2 GDI2 HSPA8 UQCRHP2 MORN1 MORF4 RNF5P1 ADAM19 DCTN2 NDUFV2 SNRPE FLOT1 ATG4D DDRGK1 PVALB SNRPG RDH12 ZBTB8OSP1 GABARAPL1 RHBDL3 MINDY1
SLC7A8 CDKN1B MSTO1 PFKL DENND4B RERGL GSK3B PMAIP1 ZDHHC11 DEPP1 GLRX DCTN6 PRX RRM1 TRUB2 DIP2A FOXF2 PLA2G7 C4BPB SLC29A1 MCEE SLC25A53 HYAL1 LBX2-AS1 GPR108
PNKD SNRNP40 TPRN WBP2 RIT2 TMEM97 ESRRG LOC493754 KAZALD1 LOC645181 GNG13 COL16A1 RAP1A MARVELD3 PTPRD STARD10 ARRDC1-AS1 NDUFV1 MINDY2 MRPS14 NSUN4 FRMD5 CALD1 TAX1BP1 TBC1D2
LOC100132644 RPA3 CD28 DUSP16 FCN1 KCNJ12 BDKRB2 COLGALT2 SMCO2 FCN3 COX4I2 COA4 SCN4B MTIF2 CAPN1 PRPSAP1 DLD CASP4 KRT24 PPIAP26 MRPS9 EIF3G AIDA MYL9 MOGAT2
SBK1 CARD19 SMIM3 TRPC3 TOX4 WDR45 CCDC136 LRRC15 LRRC32 ACTN4 AAAS CHCHD4 CDC26 ACYP2 IMPDH1 SFRP1 HSD11B1 RFC4 SUMO1P1 FBLN7 GPX1P1 RCCD1 MIS12 PDLIM2 FRMD6
NUBP1 USP48 RILP TMEM223 DQX1 TMEM145 XBP1 APRG1 H1-0 SARS1 SPIB CSAG3 POLR3D SGCA ING3 GABARAPL3 CHCHD2P6 GFER COL4A4 MADCAM1 MNMIP1 CRYBA2 INS GCOM1 PDIA2
RFWD3 SLCO4A1 MRPL46 CRBN TMEM14B RDH11 GGTLC1 MIGA2 ATG3 YIPF3 C14orf119 NSFL1C LIN52 SVEP1 KRTAP4-2 KRTAP10-11 DPYSL2 PIAS4 SMIM13 KIR3DL3 CBX7 DAZAP1 MYO18A SLC16A13 CHRNA4
ALPL HAPLN4 PSMC1P4 TTC39B REEP4 OGN DUS1L CTSZ DPP3 DOK7 NFATC3 TIMELESS RNF34 SCRT1 MKKS TMX2 PPIA SRPK3 PPP1R17 TFAP2E RETREG1 CCNB1 ZBTB7B UNC5B SBF1P1
AMOTL2 RPF2 SPNS2 MRPL22 GGNBP2 MRPL48 LCAT MCUR1 DND1P2 ZIC2 RTL3 DDX1 ALS2CL NDUFA6 ODAD1 GSTO1 STX8 SLC10A3 CLDN4 COPA TRMU RAB37 C11orf24 RFLNA SCAMP3
BCAT2 RPS13 SLC30A2 MOB2 PEPD RP9P VPS36 OXR1 MINDY3 NDUFB2 HOXD9 GOLGA2 PLXDC1 UPP1 SAP30 CYP4F2 TNFSF10 DUSP1 GABARAPL2 SERTAD4-AS1 IDH3B ICAM2 PGK1 RASGEF1C SGPL1
LEAP2 POLR2K CIB3 SLC1A7 BEAN1 METTL22 AARS1 MYCBPAP CA5A LCP1 OR5A2 MARCO ABCG4 TTLL13 GBE1 LCE5A PITPNA IFNA16 TFB1M NHLRC4 PPA1 HSD17B11 CDADC1 GALNT7 MRPS18C
DHRS7B
